Organism: Homo sapiens
Source: Probes & Drugs

Targets (4):
- GYRB: inhibitor
- PARC: inhibitor
- PARE: inhibitor
- GYRA: inhibitor

Compound: PIPEMIDIC ACID
